# purine ribonucleotide biosynthetic process

Organism: Schizosaccharomyces pombe
Source: Gene Ontology annotations
Aspect: biological process
Evidence codes: IDA direct assay; IEA electronic annotation

The chemical reactions and pathways resulting in the formation of a purine ribonucleotide, a compound consisting of ribonucleoside (a purine base linked to a ribose sugar) esterified with a phosphate group at either the 3' or 5'-hydroxyl group of the sugar.

Genes annotated directly (2):
- ade7 (phosphoribosylaminoimidazolesuccinocarboxamide synthase): involved in, IDA PMID:8346915; IEA
- ade8 (adenylosuccinate lyase Ade8): involved in, IEA

Further genes annotated to more specific terms (36):
- atp8 (ATP synthase F0 subunit 8)
- atp7 (F0-ATPase subunit D)
- ade1 (phosphoribosylamine-glycine ligase/phosphoribosylformylglycinamidine cyclo-ligase)
- atp9 (ATP synthase F0 subunit 9)
- ada1 (adenosine deaminase Ada1)
- atp17 (F0-ATPase subunit F)
- ade2 (adenylosuccinate synthetase Ade2)
- ado1 (adenosine kinase)
- cyr1 (adenylate cyclase)
- ura1 (bifunctional carbamoyl-phosphate synthase/aspartate carbamoyltransferase Ura1)
- atp2 (F1F0 ATP synthase subunit beta)
- ade4 (amidophosphoribosyltransferase Ade4)
- atp5 (F0-ATPase delta subunit atp5)
- atp18 (F0-ATPase subunit J)
- ade6 (phosphoribosylaminoimidazole carboxylase Ade6)
- gua2 (GMP synthase Gua2)
- atp16 (F1-ATPase delta subunit atp16)
- ade5 (phosphoribosylglycinamide formyltransferase)
- adk1 (adenylate kinase Adk1)
- atp20 (F0-ATPase subunit G)
- atp4 (F0-ATPase subunit atp4)
- atp14 (F1-ATPase subunit H)
- ndk1 (nucleoside diphosphate kinase Ndk1)
- hpt1 (xanthine phosphoribosyltransferase)
- gua1 (IMP dehydrogenase Gua1)
- guk1 (guanylate kinase)
- atp15 (F0-ATPase epsilon subunit Atp15)
- ade10 (bifunctional IMP cyclohydrolase/phosphoribosylaminoimidazolecarboxamideformyltransferase)
- ade3 (phosphoribosylformylglycinamidine synthase Ade3)
- atp3 (F1-ATPase gamma subunit atp3)
- atp6 (ATP synthase F0 subunit 6)
- atp19 (F0-ATPase subunit K)
- apt1 (adenine phosphoribosyltransferase)
- tim11 (F0-ATPase subunit E)
- atp1 (F1F0 ATP synthase subunit alpha)
- inh1 (ATPase inhibitor)

Identifier: GO:0009152
Synonyms: purine ribonucleotide anabolism; purine ribonucleotide biosynthesis; purine ribonucleotide formation; purine ribonucleotide synthesis
Parent terms: is a purine nucleotide biosynthetic process; is a purine ribonucleotide metabolic process; is a ribonucleotide biosynthetic process
Child terms with annotated genes: AMP biosynthetic process (4); cAMP biosynthetic process (1); ADP biosynthetic process (1); GMP biosynthetic process (4); GTP biosynthetic process (3); IMP biosynthetic process (10); ATP biosynthetic process (18); GDP biosynthetic process (1); XMP biosynthetic process (2); purine ribonucleotide salvage (6)
